muscle cell differentiation (GO:0042692)
Danio rerio, FishEnrichr library GO Biological Process 2018

Set type: genes annotated to a Gene Ontology biological process

Genes (32):
akap12b, ankrd1a, ankrd1b, ankrd2, apc, axin1, capzb, cav3, cited4b, drc4, fgf8a, gpc4, grk3, lbx2, meox1, mkxa, mrtfaa, mrtfab, mrtfba, mrtfbb, myh7ba, myocd, popdc1, popdc2, popdc3,
scube2, si:dkeyp-69b9, six1b, smo, tcap, tmem204, tnni3k
